GO term: adrenal gland development
Species: Xenopus tropicalis
Database: Gene Ontology annotations
Description: The process whose specific outcome is the progression of the adrenal gland over time, from its formation to the mature structure. This gland can either be a discrete structure located bilaterally above each kidney, or a cluster of cells in the head kidney that perform the functions of the adrenal gland. In either case, this organ consists of two cells types, aminergic chromaffin cells and steroidogenic cortical cells.
Identifier: GO:0030325
Parent terms: is a gland development; part of endocrine system development
Aspect: biological process
Evidence codes: IBA biological aspect of ancestor

Genes annotated directly (1):
- nr0b1 (nuclear receptor subfamily 0 group B member 1): involved in, IBA
